Disease: Noonan syndrome with multiple lentigines
Species: Rattus norvegicus
Database: Rat Genome Database disease ontology annotations
Description: A RASopathy that is characterized by autosomal dominant inheritance of brown skin spots called lentigines that are similar to freckles, heart defects, widely spaced eyes a sunken chest or protruding chest and short stature.
Identifier: DOID:14291
Synonyms: Capute-Rimoin-Konigsmark-Esterly-Richardson syndrome; Cardiocutaneous syndrome; cardio cutaneous syndrome; cardio-cutaneous syndromes; Cardiomyopathic Lentiginoses; Cardiomyopathic Lentiginosis
Parent terms: is a autosomal dominant disease; is a RASopathy; is a congenital heart disease; is a syndrome; is a pulmonary valve stenosis; is a Lentigo; is a Multiple Abnormalities; is a Craniofacial Abnormalities
Child terms with annotated genes: Noonan syndrome with multiple lentigines 1 (1); Noonan syndrome with multiple lentigines 2 (1); Noonan syndrome with multiple lentigines 3 (1)
Evidence codes: ISO sequence orthology; ISS sequence or structural similarity

Genes annotated directly (6):
- Braf (B-Raf proto-oncogene, serine/threonine kinase): ISO from ClinVar PMID:17704260
- Epha2 (Eph receptor A2): ISO from CTD PMID:22845314
- Map2k2 (mitogen activated protein kinase kinase 2): ISO from ClinVar PMID:17366577
- Pten (phosphatase and tensin homolog): ISO from CTD PMID:11685670
- Ptpn11 (protein tyrosine phosphatase, non-receptor type 11): ISO from ClinVar PMID:10616841; ISO from ClinVar PMID:11704759; ISO from CTD PMID:17603483; 3 more
- Raf1 (Raf-1 proto-oncogene, serine/threonine kinase): ISO from ClinVar PMID:10064593; ISO from ClinVar PMID:11447113; ISO from CTD PMID:17603483
